Relations of Homo sapiens HOXD4 in curated interaction databases, through Pathway Commons

HOXD4 interacts with ACTBL2 (IntAct/BioGRID) [PMID 28514442, 33961781]; ANKHD1 (IntAct/BioGRID) [PMID 28514442, 33961781]; ANKRD17 (IntAct/BioGRID) [PMID 28514442, 33961781]; ASB8 (IntAct/BioGRID) [PMID 20211142]; CNOT7 (IntAct/BioGRID) [PMID 20211142]; CREBBP (BioGRID/HPRD) [PMID 11585930]; DEDD (IntAct/BioGRID) [PMID 20211142]; EP300 (BioGRID/HPRD) [PMID 11585930]; ETV4 (IntAct/BioGRID) [PMID 20211142]; FANCL (IntAct/BioGRID) [PMID 32296183]; HIPK1 (HPRD) [PMID 9748262]; HNRNPAB (IntAct/BioGRID) [PMID 20211142]; HOXA5 (BioGRID) [PMID 33961781]; HOXB13 (IntAct/BioGRID) [PMID 20211142]; MEIS1 (HPRD) [PMID 10523646]; PBX1 (BioGRID/HPRD) [PMID 10523646]; PBX4 (IntAct/BioGRID) [PMID 32296183]; PCYOX1 (IntAct/BioGRID) [PMID 30021884]; RNPS1 (IntAct/BioGRID) [PMID 20211142]; RXRG (IntAct/BioGRID) [PMID 20211142]; SNAI1 (IntAct/BioGRID) [PMID 20211142]; TIGD4 (IntAct/BioGRID) [PMID 20211142]; XRCC6 (BioGRID) [PMID 11279128]; ZBTB32 (IntAct/BioGRID) [PMID 20211142]; ZMYND11 (IntAct/BioGRID) [PMID 20211142].
HOXD4 interacts with ZRANB1 (BioGRID) [PMID 35944360]; ZSCAN18 (IntAct/BioGRID) [PMID 20211142].